Organism: Homo sapiens
Source: ChEA3 tissue library, skin
Content: genes co-expressed with the factor in samples of this tissue

Co-expressed genes (300):
ENPP7P6, RPSAP26, RP11-23J9.6, AC000041.8, RP11-302M6.4, SNF8, NRBF2P4, HMGN2P23, THAP7, SNRPEP7, RPS15AP38, BOLA1, HMGB1P46, HIGD1AP2, AC090286.2, AC108059.2, RFX1, SEPTIN10P1, ACOT12, DNLZ, GNL2P1, ECEL1P2, AC013399.3, RP11-377K22.2, OR6K1P,
PTGES3P3, CDC42P1, COX20P2, KRT18P24, SEC13, RP11-132G19.3, BMS1P19, CCDC71, RP3-347M6.2, HERC2P7, SH3BP4, RPS7P14, GINS2, SETP3, PPP1R3D, AC007365.4, CTD-2666L21.3, RP11-108M11.3, RAD21, EFCAB14P1, RP11-536P16.2, ZNF160, DDX20, VEPH1, RP11-835E18.4,
EP400, DCTN1, RP11-310A13.2, KPNA4, CCDC137, NFKBIB, TRIM77BP, SYCE1, GAPDHP66, COX7B2, RP11-1174L13.2, RP11-351I21.6, SUMO2P14, SLC5A6, LRRC37A7P, IFI27L2, LIPA, DBIL5P, RP11-167N24.3, HTATSF1, RP11-101O6.2, MRNIP, COL20A1, PROZ, BOLA2P2,
RP11-283C24.2, B3GALT2, DDX59, ADAM21, TTLL2, RABEP1, RP11-1267H10.2, FRG1KP, AC012493.1, AC005300.5, RPL36AP29, RP11-278C7.1, USP32P3, RP11-419L20.2, CH17-184J24.1, DHX8, CIB2, AOC4P, TRIM44, AC016629.7, CEP295NL, SRR, USP41P, RP11-485M7.1, RP11-443F16.1,
HMGB1P12, CDK5P1, HMGN2P4, TMEM210, APIP, RP3-476K8.4, RP11-334A14.2, SULT1C4, SS18L2P1, AC243587.1, HMGN2P5, CPSF7, RP11-697N18.1, CTA-246H3.11, KRT18P12, ELP3, HMGB1P42, RP11-301G23.1, SAR1AP4, PDP2, COQ7, RP11-321C24.4, FRG1EP, RP11-334L9.1, RP4-744I24.4,
ZCCHC4, MSH4, PDCD2, NFS1, MLLT10P1, RP11-673C5.1, RP3-468K18.5, RP11-326C3.16, KBTBD11-OT1, RP11-383G10.3, CTD-2026G22.1, PSMD2, RP5-1009N12.1, RP11-77O7.1, NBPF9, HEATR6, HSPA9, RP11-64B16.2, RP11-819M15.2, SSU72P1, ASNSP3, AC079807.3, RP11-137L10.5, RP11-874G11.1, PAX8,
CCNB3, SUPT16H, AC073072.1, POC1B-GALNT4, ZFYVE1, BTBD7, AP001052.1, AC068657.2, OXER1, RP11-119D9.4, PBDC1, LZIC, EIF4G1, RP11-624L12.1, M1AP, TMCO2, DPY19L2P5, PPP1CA, RP11-174N3.4, RPS16P8, OTUD5, CUX1, SUPT20H, RP11-248J23.5, ZNF182,
AC092641.2, MCCC1, RP11-713H12.2, DAGLA, AC005786.3, MSL1, KPNB1, SLC22A9, UFSP1, EIF3J, EPB41L2, RP11-173A8.2, TCEA1P2, COPS3, SFXN4, ASS1P12, RP11-82O19.2, RP3-370M22.8, HMGB3P11, RP11-365F18.6, EEF1G, CCDC13, CAMKK2, DFFBP1, GDI2P2,
GPATCH4, PMCHL2, AK4P1, PLEKHA3P1, RIMKLBP1, HNRNPA1P50, NUTF2P8, MTND5P21, DUSP12, GCSH, KPTN, PANX2, AL358852.1, RP11-329J18.4, EEA1, ARPC4, COG4, RP11-326E7.1, GUCA1A, RP11-54J7.2, ENPP7P12, RP5-925F19.1, RAB11FIP3, ERLIN1, SLX9P3,
COX7BP2, CTD-2514C3.1, RP1-7G5.5, KCTD2, MED19, LRRC59, PABIR2, STKLD1, RP11-172C16.4, TRPC4, RPS26P52, RPL12P23, NSRP1, RPL17P37, SAXO5, KRT18P62, TMPRSS7, SLC39A3, PSMD14, AC007390.4, CTNNAL1, JKAMPP1, RP11-674E16.1, NUBPL, RP11-365O16.1,
RPL12P11, ESPNL, IFNE, ECE1, GRAPL, YBX1P8, POLR2C, XXBAC-BPGBPG24O18.1, RP11-85L21.5, RP13-13A3.1, SMC5, NIT2, GTPBP2, RP11-124L9.1, RP11-451H23.1, RP11-574K11.27, SBDS, RP11-379K17.5, MRTO4, AADAT, WDR46, PPP1R11P1, CSRNP2, RP11-613M5.2, LL0XNC01-221F2.2,
SUMO2P8, KRT18P26, PPP1R2P10, ARIH2OS, GTF2H3, AC018442.1, EIF2AK4, DIS3L, RP11-175I17.6, WDR45B, NCAPD3, AC000078.5, SLC25A22, E2F4, SRP68, LL0XNC01-240C2.1, TUBA1B, ILF2, RPL12P2, ING2, RP11-667M19.1, MPHOSPH9, EPHA10, TRMU, MON1A

Transcription factor: ZBTB49 (zinc finger and BTB domain containing 49)
